# ppp2r2a

Organism: Homo sapiens
Source: Harmonizome dataset GeneRIF Biological Term Annotations
Set type: biological term
Association: gene-biological term associations from literature-supported statements describing functions of genes
Measurement: association by literature curation

protein phosphatase 2, regulatory subunit B, alpha. The product of this gene belongs to the phosphatase 2 regulatory subunit B family. Protein phosphatase 2 is one of the four major Ser/Thr phosphatases, and it is implicated in the negative control of cell growth and division. It consists of a common heteromeric core enzyme, which is composed of a catalytic subunit and a constant regulatory subunit, that associates with a variety of regulatory subunits. The B regulatory subunit might modulate substrate selectivity and catalytic activity. This gene encodes an alpha isoform of the regulatory subunit B55 subfamily. Alternatively spliced transcript variants have been described. [provided by RefSeq, Apr 2010] (NCBI Entrez Gene Database, 5520)

Genes (4):
BNIP3L, CHEK2, MIR136, PPP2R2A
